# gamma-glutamyl transpeptidase deficiency

Organism: Homo sapiens
Source: Rat Genome Database disease ontology annotations
Evidence codes: EXP inferred from experiment; IAGP association of genotype and phenotype

An amino acid metabolic disorder characterized by accumulation of glutathione in the plasma and urine that has material basis in homozygous or compound heterozygous mutation in GGT1 on 22q11.23.

Genes annotated directly (1):
- GGT1 (gamma-glutamyltransferase 1): EXP from CTD; IAGP from OMIM; IAGP from ClinVar PMID:25741868

Identifier: DOID:0111257
Synonyms: gamma-glutamyl transferase deficiency; gamma-glutamyltransferase deficiency; Gamma-glutamyltranspeptidase deficiency; GGT1 deficiency; GGT DEFICIENCY; Glutathionuria
Parent terms: is a autosomal recessive disease; is a amino acid metabolic disorder
